Organism: Homo sapiens
Source: Harmonizome dataset TargetScan Predicted Nonconserved microRNA Targets
Set type: microRNA
Association: target gene-microRNA associations predicted using nonconserved miRNA seed sequences
Measurement: association by computational motif search

Genes (485):
CD300LF, CLMP, KRTAP4-8, KRTAP4-9, GPR87, CEP43, DPH3, EIF3CL, EIF3C, FAN1, C7orf33, SPG7, TAF9B, FAM3D, RRH, JAK1, GON4L, SNCG, ARMC10, DPH3P1, KRTAP4-11, GBA1, FBLN1, AKT3, ZNF48,
FREM3, DCLRE1B, TM4SF18, RCBTB1, SIAE, NDC1, RINL, RGMB, DUOX1, IRAK3, TBC1D12, CYP1A2, ZNF875, MBP, DDO, P2RY6, ALDH6A1, ASB7, SRPK1, DCLRE1C, CEP57, ACADM, SLFN5, POFUT1, TCF19,
NAA40, DCAF17, ZNF714, PPP1R37, HTR3B, GDE1, RTN4IP1, WDPCP, MCUR1, DAZAP2, ZNF292, TTPAL, VWF, KIF13A, SPRED1, KLK13, UBE2Q2, EIF2B1, QPRT, NAAA, KIR2DS2, L1TD1, PTPRH, RNGTT, SS18L2,
MEF2A, EFCAB5, ZNF500, TRUB2, OTX1, STAG3L2, STAG3L3, TOR1A, KIR2DS4, CHST10, KIR2DS1, SCUBE1, BIRC3, ASRGL1, BPHL, SGO2, C21orf58, P2RX7, HTR2A, NFATC2IP, VAT1L, NEK11, MPO, BEST4, USP2,
MOGAT3, RTL4, ST6GAL1, SLC25A14, NECTIN2, TMEM65, ITSN1, PCSK6, SSC4D, NPL, APOC4, KCP, HSDL1, KLHL27, CHRNA2, CHAC1, KIR3DS1, HASPIN, ADCY2, GFM1, DTHD1, CCNB1IP1, CUBN, RAX2, STAMBP,
ABCB8, CBR4, MAP3K9, SPECC1, DSN1, PDZD7, PTCD1, SART1, RASSF1, CEP44, SULT1A1, PNPLA5, AZGP1, ATP5MF-PTCD1, MMP16, CFAP184, ADAMTS2, GTSE1, MMP19, AMACR, PLA2G2D, WSB2, ZNF483, CYB5R5, MAP1B,
PPM1L, UBXN10, IFT38, GCSAML, MRGBP, INPP5F, PLEKHG6, CCDC70, POU4F2, METTL2A, GPRIN1, ZNF397, KIF11, TRIM68, STMN1, ALS2, ABCF2, KREMEN1, TPRG1, TMEM231, ATG4C, WDR36, RIPOR2, CISD3, KRI1,
CRBN, SIAH3, AFAP1L1, SIDT1, F2RL3, MCM8, GATD1, HIP1R, MACROD2, ROR1, METTL2B, EXOC3L2, TMEM40, MGST3, CDHR5, KLK2, IL6ST, ILRUN, RELA, SLC31A2, ICAM4, FOXL1, SKIDA1, PCDHA9, GPR132,
TMEM45B, MRPS16, FGFR4, SPN, HCFC1R1, KRTAP2-1, H2BW2, KCNIP1, ARL11, GUCA2B, TMPRSS11B, VAMP2, MMP11, RRM2, RHPN1, TCL1B, FLNB, ACP7, MEN1, CCDC198, MYO18B, TUBGCP5, AKR7L, PIK3CG, ARSD,
TCAIM, TANGO2, B3GNT3, MECR, CIAPIN1, ERN2, UTP23, CFLAR, CCDC125, GNG13, ALPP, DRAXIN, NUAK1, NXNL1, KCTD7, RAD51, HOGA1, UBQLNL, PPA2, KDR, MAP3K15, PILRA, GP6, PEX3, ANO9,
AFG3L2, PRSS46P, MTPAP, ZFP42, KCTD11, GBP4, IRGQ, ZNF425, MICAL3, PCDH11X, CC2D1B, POLR3D, DDX55, ZNF251, COMT, TMEM59L, RHBDF2, PLG, PLIN5, PHF6, C1RL, CEACAM5, MIEF2, LRRC59, LAMC1,
DEGS2, STX12, SLC15A1, ISG20L2, ZNF544, BCL6B, PODNL1, LDAH, ZNF250, ZNF562, BLOC1S6, HPS1, SYT9, GALNT6, SPON2, C10orf95, SLC66A2, SLC46A1, ERBB3, MED29, RIOK2, UNC93A, STRIP1, C8orf44, KLF3,
PXDNL, IRF1, OPA3, CHST6, CYP7A1, POFUT3, PRELP, FKBP4, ENOPH1, DNAL1, IDS, HUS1B, PLAAT5, SERPINE1, LYRM4, AP1M2, CACNG1, RNF141, GRIA1, XPNPEP2, APOBEC3D, SRRM4, PYCR3, PDCD1, CANX,
MRTO4, EGFR, APH1A, SLC18A1, SHCBP1, CASP10, YEATS2, NELL2, COL16A1, NSD2, NCAPH, LRRTM2, TPRN, LNP1, PTER, ZNF74, TMEM92, CAPN15, DIPK2B, INTS15, IL15RA, SLFN13, TNIP3, TLN2, ST8SIA6,
GPD1, CFAP299, SYT8, TMEM8B, ILDR1, NIPAL1, ABCD4, EDARADD, GPKOW, CXCR2, SERPINB9, ZNF578, MIP, KAT8, THRB, CASP14, VWA3B, XK, PIGM, ZNF786, SALL2, RBBP8NL, COL6A2, SIGLEC10, PAM,
NIT1, TM7SF3, ARF4, LEFTY2, IVD, GMNC, ACTMAP, ARID5A, FCGR3A, POGLUT3, COL18A1, APOBEC3C, CAMK2N2, LRRN4CL, AKT2, PAFAH2, BTN3A2, FAR1, ZNF197, IFRD1, SOWAHC, MTRFR, CROT, VPS9D1, TCAF1,
UBE2C, DNAJB7, GATC, GEMIN8, DCAF11, MUC21, MRO, OGFOD3, FBXL18, TCEAL1, RPS23, PTAR1, HHLA2, TSPOAP1, ZNF200, TRAK2, ZC3H12A, TRANK1, GNL3L, ARHGEF7, YRDC, CABP4, QNG1, EHD1, CHMP4C,
ATP9B, TRAF1, ANKS1B, FCGR3B, FANCE, CD300LD-AS1, BCAP31, L2HGDH, UMODL1, PDE5A, CEP76, ARHGAP20, ASAP3, KRTAP5-4, MC2R, ATP1B4, GABRA1, ZBED11, TMEM237, ARPP21, CEP20, DIXDC1, IL27RA, ZNF280A, AP1B1,
UST, CBFB, CLDN12, EXOG, ANKRD65, NCMAP, MGRN1, TMEM130, PSMB2, SLX4, PPFIA4, EFCC1, NCAN, TPBGL, MAB21L4, GRAMD1C, RBL1, NIBAN2, COTL1, SASH3, PLEKHM1, C2orf69, NUDT10, G6PD, PRR11,
CACNB1, SPMIP8, TBCEL, GSTCD, PWWP2B, MLEC, BDH2, CT55, ZNF701, C19orf53

Set: hsa-miR-4437
Link: http://www.targetscan.org/cgi-bin/targetscan/vert_70/targetscan.cgi?mirg=hsa-miR-4437
